external side of apical plasma membrane
Sus scrofa, Gene Ontology annotations

The leaflet the apical region of the plasma membrane that faces the extracellular side of the cell, including any protein embedded in, attached to, or peripherally associated with it.

Identifier: GO:0098591
Parent terms: is a external side of plasma membrane; part of apical plasma membrane
Aspect: cellular component
Evidence codes: IBA biological aspect of ancestor

Genes annotated directly (2):
- LOC100625897 (lactase/phlorizin hydrolase): is active in, IBA
- LOC100625807 (lactase/phlorizin hydrolase): is active in, IBA
